# Medulloblastoma

Organism: Homo sapiens
Source: DisGeNET, all sources
Class: Neoplastic Process

Score 0.3 or more (50):
- PTCH1 (patched 1)
- CTNNB1 (catenin beta 1)
- SUFU (SUFU negative regulator of hedgehog signaling)
- APC (APC regulator of Wnt signaling pathway)
- SMO (smoothened, frizzled class receptor)
- BRCA2 (BRCA2 DNA repair associated)
- NBN (nibrin)
- PTCH2 (patched 2)
- ATM (ATM serine/threonine kinase)
- MYCN (MYCN proto-oncogene, bHLH transcription factor)
- PMS2 (PMS1 homolog 2, mismatch repair system component)
- ATOH1 (atonal bHLH transcription factor 1)
- MYC (MYC proto-oncogene, bHLH transcription factor)
- OTX2 (orthodenticle homeobox 2)
- PIK3CG (phosphatidylinositol-4,5-bisphosphate 3-kinase catalytic subunit gamma)
- STAT3 (signal transducer and activator of transcription 3)
- PALB2 (partner and localizer of BRCA2)
- HIC1 (HIC ZBTB transcriptional repressor 1)
- CDK6 (cyclin dependent kinase 6)
- ERBB2 (erb-b2 receptor tyrosine kinase 2)
- RASSF1 (Ras association domain family member 1)
- PDGFRA (platelet derived growth factor receptor alpha)
- ESR2 (estrogen receptor 2)
- DNMT1 (DNA methyltransferase 1)
- AXIN1 (axin 1)
- BRD4 (bromodomain containing 4)
- PRAME (PRAME nuclear receptor transcriptional regulator)
- S100A4 (S100 calcium binding protein A4)
- KDM6A (lysine demethylase 6A)
- MYCL (MYCL proto-oncogene, bHLH transcription factor)
- S100A6 (S100 calcium binding protein A6)
- S100A10 (S100 calcium binding protein A10)
- SCG5 (secretogranin V)
- VAV1 (vav guanine nucleotide exchange factor 1)
- STRADA (STE20 related adaptor alpha)
- CCNE1 (cyclin E1)
- FLI1 (Fli-1 proto-oncogene, ETS transcription factor)
- MPL (MPL proto-oncogene, thrombopoietin receptor)
- BRD2 (bromodomain containing 2)
- SKP2 (S-phase kinase associated protein 2)
- KAT6A (lysine acetyltransferase 6A)
- BRD3 (bromodomain containing 3)
- IRS2 (insulin receptor substrate 2)
- SCML2 (Scm polycomb group protein like 2)
- KDM4B (lysine demethylase 4B)
- KDM4C (lysine demethylase 4C)
- EHMT1 (euchromatic histone lysine methyltransferase 1)
- L3MBTL2 (L3MBTL histone methyl-lysine binding protein 2)
- L3MBTL3 (L3MBTL histone methyl-lysine binding protein 3)
- SMYD4 (SET and MYND domain containing 4)

Score 0.1 to 0.3 (26):
IFNG, PIK3CA, TP53, SMARCB1, CREBBP, MSH6, IDH1, FBXW7, AKT1, BCL2, BMI1, CDKN2A, EP300, EZH2, FGFR1, GLI1, MLH1, MSH2, NRAS, PIK3CB, PIK3CD, REST, SHH, WRN, MYCNOS,
SF3B2

Score below 0.1, mostly text-mined (786):
PTEN, PROM1, CASP8, DDX3X, YAP1, CCND1, EGFR, HGF, NGFR, NOTCH1, PLK1, CXCR4, NES, FUT4, GLI2, IGF1, IGF1R, MET, MAPK1, SOX2, PPM1D, TNFSF10, DNER, ALK, BDNF,
COL9A1, COL9A2, COL9A3, COMP, ESR1, MTOR, GFAP, GFI1, HES1, HTC2, IRS1, MDM2, MMP9, MSI1, NEUROG1, SCN8A, SST, TP73, VEGFA, ZIC1, MXD3, KCTD11, MIR34A, CDH1, CDKN2C,
EPHB2, ERBB4, FOXM1, HIF1A, LIF, MGMT, ABCC1, NTRK1, NTRK3, CXCL12, SFRP1, SOX9, SPARC, TERT, HDAC9, SIRT1, CD274, FOXR2, H3P10, BIRC5, CASP3, DMBT1, HDAC1, IGF2, IL6,
ITGB1, JAG2, NEUROD1, NGF, NPR3, NTF3, PAX3, PAX5, PCNA, ABCB1, PPARG, PTPA, CCL2, SOX4, SYP, TFRC, TIMP3, TRE-TTC3-1, BTG2, KMT2D, HPSE, TREH, ZNF521, HPGDS, ARHGAP24,
MIR221, MIR494, COMMD3-BMI1, APEX1, ADGRB1, BCR, BMP2, CCNB1, CD1D, CDK4, CDKN1B, CDKN2B, CHEK1, COL1A2, CRABP2, CRK, CRMP1, CRX, MAPK14, CUX1, DHFR, DNMT3A, EFNB1, EIF4E, ELAVL2,
EPAS1, PTK2B, FOXG1, GAB1, GJA1, GLI3, GNAS, GRM4, GSTM1, H2AX, HMGA1, IFNB1, IL6ST, IL17A, INSM1, KDR, KIT, LASP1, LDHA, LIFR, MXD1, SMAD3, MDM4, MMP2, MNT,
MSH3, MT-CO2, MXI1, GNE, NT5E, NTRK2, OTX1, PAWR, PDGFB, PDGFRB, PIN1, PKM, PLAU, MAPK8, MAP2K7, PTGS2, PTPN11, RAC1, RAD51, RELA, REN, SMARCA4, SNAI1, SNAP25, SNCA,
SOX11, AURKA, SYT1, TNF, TSC2, VIM, WEE1, PCGF2, AIMP2, SLC25A16, GFI1B, NRP2, MBD2, CD163, GRAP2, ABCG2, RPH3AL, KIF14, LRPPRC, OLIG2, TUBB3, CIB1, AHSA1, SPINT2, BTG3,
DKK1, KDM1A, KDM6B, CIC, TBC1D9, GPR161, RNF19A, POLDIP2, DKK3, UHRF1, L1TD1, PID1, ZNF331, CDCA7L, POMGNT1, BARHL1, CHPT1, GFOD3P, USP37, GORASP1, MARCKSL1, WNK1, DHDDS, WLS, CCM2,
RITA1, SLCO6A1, PDIK1L, ARHGAP36, ASPM, KCTD21, GSTK1, LIN28B, MIR100, MIR10B, MIR17, MIR183, MIR199B, MIR19A, MIR206, MIR31, CRNDE, MIR33B, MIR584, CD24, LOXL1-AS1, MTCO2P12, LOC110806263, ABR, ACHE,
ACP3, ACTB, ADAM8, PARP1, ADRA1A, ADRA2B, GRK2, AFM, JAG1, AHR, ALOX5, BIRC2, APOE, APRT, FAS, FASLG, AQP6, AR, ARR3, ASCL1, ASMT, ASPH, ASS1, ATP7A, ATRX,
BAX, BCAT1, BRCA1, BRAF, BRS3, C3, C3AR1, CALB1, CASP9, CASR, CCND2, SCARB1, CDK1, CDC25A, CDH2, CDH5, CDK2, CDK5, CDK9, CDKN2D, CHRM2, MAP3K8, CRH, CSF1R, CSF2,
CSF3, CSNK1A1, VCAN, CCN2, CTSB, CXADR, CYP1A1, CYP1B1, CYP2B6, CYP3A5, DAG1, DAPK1, DCX, DNMT3B, DRD4, DVL2, E2F1, EDNRA, EEF1D, EFNA3, EFNA5, EGF, EIF4A2, EIF4EBP1, EIF4G1,
ELAVL1, MARK2, EN2, EPHA1, EPHA3, EPHA7, EPHB1, EPHX1, EPOR, ESRRB, EYA1, F2R, F3, F9, FABP4, FAP, FAT1, FBN2, FECH, FGF2, FGF6, FHIT, FOXS1, FOLR1, FRZB,
GAST, FZD2, GABRA5, GDI2, GJB2, GPC3, GNRH1, GPR42, GRK5, GRK6, MKNK2, GRB2, GRIA1, GRPR, GSK3B, GSN, GSR, GSTM2, GSTP1, GSTT1, GYS2, H3-3A, H3-3B, HCLS1, HELLS,
NRG1, HK2, HLA-A, HMGB1, HMOX1, NR4A1, HNF4A, HOXA5, HOXA10, HOXB4, HSP90AA1, TNC, IDH2, IDUA, IFI27, IGFBP2, IGFBP3, RBPJ, IL2RB, IL4, IL13, IDO1, IRF1, IRF2, ITGA2,
ITGA5, ITGA9, ITGAV, JAK2, KCNA1, KIF22, TNPO1, LAMC2, RPSA, STMN1, LDHB, LHX1, LIG4, LRP1, MAP2, MCL1, MCM2, MCM3, MCM4, MCM7, MDK, MEF2A, MEIS1, MAP3K1, MAP3K3,
MFAP1, CD99, MMP14, MMP15, RNR2, MMUT, MYB, NEUROD2, NF2, NFKBIA, NHLH1, NNAT, NOS1, NOS2, NOTCH2, NRL, ROR2, CLDN11, PAFAH1B1, PRDX1, SERPINE1, PAX6, CDK16, PCYT1A, PECAM1,
SERPINF1, PLEC, PMP22, PNMT, POLB, POLD1, POU4F1, POU5F1, PPARA, PPARD, PRKAR1A, MAPK3, MAPK7, MAP2K1, MAP2K2, MAP2K5, PRL, PSMB1, PSMB6, PSMD9, TAS2R38, PTGDS, PTPRA, PVR, RAF1,
RALGDS, RBP2, RET, RFX1, ROBO1, RPL30, RPS6KB1, RPS20, RPS27, RRM1, S100A1, S100A2, S100A9, S100B, SDC1, SET, SFRP2, SGK1, SH3GL1, SLC1A2, SLC5A5, SLC8A1, SLC12A3, SLC16A1, SMN1,
SMN2, SMS, SNCB, SON, SPG7, SPP1, SRC, SSR1, SSR2, SSTR2, SSTR4, SULT1E1, ABCC8, TAFAZZIN, TCF4, TCF3, TCF7L2, TRBV20OR9-2, TDG, TEAD4, TF, TGFB2, THBS1, THBS2, TNFRSF1B,
TNR, TOP1, TOP2A, TOP2B, TP53BP1, TPM3, CRISP2, TRPC4, TSC1, TTK, TTR, TYMS, EZR, VIP, WNT1, WNT5A, WT1, XRCC1, ZIC2, ZFAND5, PRDM2, BRPF1, USP7, PSCA, CCDC6,
GPR68, SLC7A5, AXIN2, FZD1, H3C1, H3C4, H3C3, H3C6, H3C11, H3C8, H3C12, H3C10, H3C2, MAD1L1, CAMK1, MKNK1, KHSRP, SOCS1, DYNLL1, TNKS, BECN1, ABCC3, TNFRSF10A, NRP1, TSC22D1,
KAT2B, NR1I2, PHOX2B, BTRC, H3C7, F2RL3, SOCS3, RNF8, MTA1, NEURL1, LPAR2, ZMYM3, AURKB, PTTG1, GPR37L1, SOCS6, KLF4, SLIT2, HAND1, NTN1, MED27, MAP4K4, BAG3, AKAP12, KMT2B,
MTSS1, MELK, DLEC1, MVP, NR1I3, HDAC5, HUWE1, TRIM13, CDK2AP2, EFS, DLC1, PIAS3, PRMT5, ZBTB18, ZNRD2, KHDRBS3, CXCR6, DCTN6, POLD3, PLK4, MAP3K2, SUB1, RALBP1, PRDX3, GCN1,
METAP2, RPP14, KIF3A, NUDT6, PSIP1, MAP4K1, DDX42, ATF5, CILK1, TRIM32, KIF1B, HEY2, PPP1R15A, CADM1, SUN2, RASGRP3, CIZ1, SNED1, GNL3, SIGLEC7, LAT, KCNH5, PDCD4, LAMTOR2, DNAJC15,
EEF2K, TMED7, FZR1, UBE2J1, DCDC2, DTL, IL23A, SF3B6, MAP3K20, BCOR, PINX1, TESC, ATG16L1, PACC1, MCM10, SAGE1, CHD7, LYAR, NLRP2, KBTBD4, WDR11, PDGFC, INPP5E, EIF5A2, GPR137,
FSTL5, CTNNBIP1, ACKR3, TWSG1, PCDH10, GRHL3, CREBZF, PRUNE1, KMT2C, TGIF2, ALX4, NEUROG2, HHIP, DDX31, WNK4, KCTD15, SLC52A2, RIOX1, LIN28A, PDGFD, CD276, COL18A1, MAP1LC3B, SESN2, CDCA7,
KAT8, SPZ1, MYO18B, PHF5A, RIOX2, BOC, TMEM200A, DIS3L, OVCA2, DMBX1, PWAR1, DAB2IP, KCTD6, ARL13B, PRSS55, UNC5B, MPEG1, SKA3, RICTOR, EBF3, TRIM59, EIF4E3, SPOPL, PWAR4, TICAM2,
ASPG, KMT5A, MIR100HG, LINC01194, MIRLET7A2, MIRLET7E, MIR106B, MIR10A, MIR124-1, MIR125A, MIR128-1, MIR148A, MIR181C, MIR182, MIR192, MIR195, MIR20A, MIR204, MIR21, MIR211, MIR217, MIR219A1, MIR224, MIR27A, MIR29A,
MIR29C, MIR30A, MIR30D, MIR34C, MIR17HG, MIR135B, MIR324, MIR367, MIR378A, MIR383, MIR449A, MIR431, MIR146B, MIR495, MIR512-2, MIR520G, MIR527, POU5F1P3, POU5F1P4, UCA1, CXADRP1, MIR593, CCR2, MIR770, ESRG,
CDKN2B-AS1, MIR935, TMED7-TICAM2, LINC01672, CCAT1, MIR4521, NKX2-2-AS1, IRAIN, CERNA3, H3P8, H3P23

UMLS: C0025149
